Set: intracellular membrane-bounded organelle (part 1 of 4)
Species: Homo sapiens
Database: Harmonizome dataset LOCATE Predicted Protein Localization Annotations
Description: Organized structure of distinctive morphology and function, bounded by a single or double lipid bilayer membrane and occurring within the cell. Includes the nucleus, mitochondria, plastids, vacuoles, and vesicles. Excludes the plasma membrane. (Gene Ontology, GO_0043231)
Link: http://locate.imb.uq.edu.au/searchpages/HumanGO:0043231.shtml
Set type: cellular component
Association: protein-cellular component associations by sequence similarity to localization sequences
Measurement: association by computational motif search

Genes (10868):
A1BG, A1CF, A2M, A2ML1, A3GALT2, A4GALT, AACS, AADAC, AADACL2, AADACL3, AADACL4, AADAT, AAK1, AAMDC, AAR2, AARD, AARS2, AASDH, AASDHPPT, AASS, AATF, ABAT, ABCA1, ABCA12, ABCA13,
ABCA15P, ABCA2, ABCA3, ABCA4, ABCA5, ABCA6, ABCA7, ABCA8, ABCA9, ABCB1, ABCB10, ABCB11, ABCB4, ABCB5, ABCB6, ABCB7, ABCB8, ABCB9, ABCC1, ABCC10, ABCC11, ABCC12, ABCC13, ABCC2, ABCC3,
ABCC5, ABCC9, ABCD1, ABCD1P5, ABCD2, ABCD3, ABCD4, ABCE1, ABCF1, ABCF2, ABCF3, ABHD1, ABHD10, ABHD11, ABHD12, ABHD12B, ABHD13, ABHD14A, ABHD14B, ABHD15, ABHD16A, ABHD16B, ABHD17A, ABHD17AP1, ABHD17AP3,
ABHD17B, ABHD17C, ABHD18, ABHD3, ABHD4, ABHD6, ABHD8, ABI1, ABI2, ABI3BP, ABL1, ABLIM1, ABLIM2, ABLIM3, ABO, ABRA, ABRACL, ABRAXAS1, ABRAXAS2, ABT1, ABTB1, ABTB2, ABTB3, ACAA1, ACAA2,
ACACA, ACACB, ACAD10, ACAD11, ACAD8, ACAD9, ACADL, ACADM, ACADS, ACADSB, ACADVL, ACAN, ACAP2, ACAP3, ACAT1, ACAT2, ACBD4, ACBD5, ACBD7, ACCS, ACD, ACE, ACHE, ACIN1, ACO2,
ACOD1, ACOT1, ACOT11, ACOT13, ACOT2, ACOT4, ACOT6, ACOT7, ACOT8, ACOT9, ACOX1, ACOX2, ACOX3, ACOXL, ACP2, ACP3, ACP4, ACP5, ACP6, ACP7, ACRBP, ACSBG2, ACSF2, ACSF3, ACSL1,
ACSL4, ACSL5, ACSL6, ACSM1, ACSM2A, ACSM2B, ACSM3, ACSM4, ACSM5, ACSM6, ACSS1, ACSS2, ACSS3, ACTB, ACTL10, ACTMAP, ACTN4, ACTR10, ACTR3B, ACTR3BP3, ACTR3BP5, ACTR3C, ACTR5, ACTR6, ACTRT3,
ACYP1, ADA2, ADAD1, ADAD2, ADAM11, ADAM12, ADAM15, ADAM17, ADAM32, ADAM33, ADAM9, ADAMTS1, ADAMTS13, ADAMTS16, ADAMTS6, ADAMTS7, ADAMTS9, ADAMTSL4, ADAP1, ADAR, ADARB1, ADARB2, ADARB2-AS1, ADAT1, ADAT3,
ADCK1, ADCK2, ADCK5, ADCY1, ADCY10, ADCY2, ADCY5, ADCY8, ADD1, ADD2, ADGB, ADGRA1, ADGRA2, ADGRA3, ADGRB1, ADGRE4P, ADGRG2, ADGRV1, ADHFE1, ADI1, ADIG, ADIRF, ADISSP, ADM2, ADNP,
ADNP2, ADO, ADORA2A, ADPGK, ADPRH, ADPRS, ADRA2C, ADRM1, ADSL, ADTRP, AEBP2, AEN, AFAP1L1, AFDN, AFDN-DT, AFF1, AFF2, AFF3, AFF4, AFG1L, AFG2A, AFG2B, AFG3L1P, AFG3L2, AFM,
AFMID, AFTPH, AGA, AGAP1, AGAP11, AGAP2, AGAP3, AGAP4, AGAP6, AGAP7P, AGAP9, AGBL2, AGBL3, AGBL4, AGBL5, AGER, AGFG1, AGFG2, AGGF1, AGL, AGO1, AGO2, AGO3, AGO4, AGPAT1,
AGPAT2, AGPAT3, AGPAT4, AGPAT5, AGPS, AGR2, AGR3, AGT, AGTPBP1, AGTRAP, AGXT, AGXT2, AHCTF1, AHCY, AHDC1, AHI1, AHNAK, AHNAK2, AHR, AHRR, AHSP, AICDA, AIDA, AIF1, AIF1L,
AIFM1, AIFM2, AIFM3, AIG1, AIM2, AIMP2, AIPL1, AIRE, AIRIM, AJAP1, AJM1, AJUBA, AK3, AK4, AK4P3, AK5, AK7, AKAIN1, AKAP1, AKAP10, AKAP11, AKAP12, AKAP13, AKAP14, AKAP17A,
AKAP4, AKAP7, AKAP8, AKAP8L, AKAP9, AKIP1, AKIRIN1, AKIRIN2, AKNA, AKNAD1, AKR1A1, AKR1B1, AKR1B10, AKR1B10P2, AKR1B15, AKR1C2, AKR1C4, AKR1C6P, AKR1D1, AKR7A2, AKT1S1, AKT2, ALAD, ALAS1, ALAS2,
ALB, ALCAM, ALDH18A1, ALDH1A2, ALDH1B1, ALDH1L1, ALDH1L2, ALDH2, ALDH3A1, ALDH3A2, ALDH3B1, ALDH4A1, ALDH5A1, ALDH6A1, ALDH7A1, ALDH8A1, ALDOA, ALDOB, ALDOC, ALG1, ALG11, ALG12, ALG14, ALG1L1P, ALG1L6P,
ALG1L8P, ALG2, ALG3, ALG5, ALG6, ALG8, ALG9, ALK, ALKBH1, ALKBH2, ALKBH3, ALKBH4, ALKBH5, ALKBH6, ALKBH7, ALLC, ALMS1, ALMS1P1, ALOX12, ALOX12P2, ALOX15B, ALOX5, ALPG, ALPI, ALPK1,
ALPK2, ALPK3, ALPL, ALPP, ALS2, ALS2CL, ALX1, ALX3, ALX4, ALYREF, AMACR, AMBN, AMD1, AMDHD2, AMELY, AMER1, AMER2, AMER3, AMFR, AMHR2, AMIGO1, AMIGO2, AMMECR1, AMMECR1L, AMN,
AMOT, AMOTL1, AMOTL2, AMPD1, AMPD2, AMPD3, AMT, AMTN, AMY2B, AMZ1, AMZ2, ANAPC1, ANAPC10, ANAPC15, ANAPC16, ANAPC2, ANAPC5, ANAPC7, ANGEL2, ANGPT2, ANGPTL4, ANGPTL8, ANK1, ANK2, ANK3,
ANKAR, ANKDD1A, ANKFN1, ANKH, ANKHD1, ANKIB1, ANKK1, ANKLE1, ANKLE2, ANKMY1, ANKMY2, ANKRD10, ANKRD11, ANKRD12, ANKRD13B, ANKRD13C, ANKRD13C-DT, ANKRD13D, ANKRD16, ANKRD17, ANKRD18A, ANKRD18B, ANKRD20A18P, ANKRD20A3P, ANKRD20A8P,
ANKRD24, ANKRD26, ANKRD26P1, ANKRD27, ANKRD29, ANKRD30B, ANKRD31, ANKRD33, ANKRD33B, ANKRD34A, ANKRD34C, ANKRD35, ANKRD36, ANKRD36B, ANKRD36BP2, ANKRD36C, ANKRD40, ANKRD40CL, ANKRD42, ANKRD53, ANKRD54, ANKRD55, ANKRD6, ANKRD60, ANKRD61,
ANKRD62, ANKRD65, ANKRD9, ANKS1A, ANKS1B, ANKS3, ANKS4B, ANKS6, ANKZF1, ANLN, ANO1, ANO10, ANO2, ANO3, ANO4, ANO5, ANO6, ANO7, ANP32A, ANP32B, ANP32BP1, ANP32CP, ANP32E, ANTXR1, ANTXR2,
ANTXRL, ANXA1, ANXA10, ANXA11, ANXA13, ANXA2, ANXA2R, ANXA3, ANXA4, ANXA5, ANXA6, ANXA7, ANXA8, ANXA8L1, ANXA9, AOC1, AOPEP, AP1AR, AP1B1, AP1G1, AP1G2, AP1M1, AP1S1, AP1S2, AP1S3,
AP2A1, AP2A2, AP2B1, AP2M1, AP2S1, AP3B1, AP3B2, AP3D1, AP3M2, AP3S1, AP3S2, AP4B1, AP4E1, AP4M1, AP4S1, AP5B1, AP5M1, AP5S1, AP5Z1, APBA1, APBA2, APBA3, APBB1, APBB1IP, APBB2,
APBB3, APC, APC2, APCDD1, APCDD1L, APCS, APH1A, APH1B, APLF, APLN, APLP1, APLP2, APMAP, APOA1, APOA4, APOA5, APOB, APOBEC3C, APOBEC3F, APOBEC3G, APOBEC3H, APOBR, APOC3, APOC4, APOL1,
APOL4, APOM, APOO, APP, APRG1, APRT, APTX, AQP10, AQP11, AQP3, AQP4, AQP6, AQP7P2, AQP9, AR, ARAF, ARAFP2, ARAP1, ARAP2, ARAP3, ARB2A, ARC, AREG, ARF1, ARF1P1,
ARF2P, ARF3, ARF4, ARF5, ARF6, ARFGAP1, ARFGAP2, ARFGEF3, ARFRP1, ARG2, ARGFX, ARGLU1, ARHGAP1, ARHGAP10, ARHGAP11A, ARHGAP11B, ARHGAP12, ARHGAP15, ARHGAP17, ARHGAP19, ARHGAP21, ARHGAP22, ARHGAP23, ARHGAP24, ARHGAP25,
ARHGAP26, ARHGAP27, ARHGAP27P1, ARHGAP28, ARHGAP30, ARHGAP31, ARHGAP32, ARHGAP33, ARHGAP35, ARHGAP36, ARHGAP4, ARHGAP40, ARHGAP42, ARHGAP45, ARHGAP5, ARHGAP6, ARHGAP8, ARHGAP9, ARHGDIG, ARHGEF1, ARHGEF10, ARHGEF10L, ARHGEF11, ARHGEF12, ARHGEF15,
ARHGEF16, ARHGEF17, ARHGEF18, ARHGEF19, ARHGEF2, ARHGEF25, ARHGEF26, ARHGEF28, ARHGEF3, ARHGEF34P, ARHGEF37, ARHGEF39, ARHGEF4, ARHGEF40, ARHGEF5, ARID1A, ARID1B, ARID2, ARID3A, ARID3B, ARID3C, ARID4A, ARID4B, ARID5A, ARID5B,
ARIH2, ARIH2OS, ARK2C, ARL1, ARL10, ARL13A, ARL13B, ARL14, ARL14EPL, ARL15, ARL16, ARL17A, ARL17B, ARL2BP, ARL3, ARL4C, ARL5A, ARL5B, ARL5C, ARL6, ARL6IP1, ARL6IP1P2, ARL6IP4, ARL6IP5, ARL6IP6,
ARL8B, ARL9, ARLN, ARMC1, ARMC10, ARMC10P1, ARMC12, ARMC5, ARMC7, ARMCX1, ARMCX2, ARMCX3, ARMCX4, ARMCX5, ARMCX6, ARMH3, ARMH4, ARNT, ARNT2, ARPC3, ARPC4, ARPP21, ARRB1, ARRB2, ARRDC1-AS1,
ARRDC2, ARRDC5, ARSA, ARSB, ARSD, ARSF, ARSG, ARSI, ARSJ, ARSK, ARSL, ARV1, ARVCF, ARX, AS3MT, ASAH1, ASAH2, ASAH2B, ASAP1, ASAP1-IT1, ASAP3, ASB1, ASB16-AS1, ASB17, ASB18,
ASB4, ASB9, ASCC2, ASCC3, ASCL1, ASCL2, ASCL3, ASCL4, ASH1L, ASH1L-AS1, ASH2L, ASIC3, ASIC4, ASL, ASMT, ASMTL, ASMTL-AS1, ASNS, ASPG, ASPH, ASPHD1, ASPHD2, ASPM, ASPN, ASPRV1,
ASPSCR1, ASRGL1, ASS1, ASTE1, ASTN1, ASTN2, ASXL1, ASXL2, ASXL3, ATAD1, ATAD2, ATAD2B, ATAD3A, ATAD3B, ATAD3C, ATAD5, ATAT1, ATF1, ATF2, ATF3, ATF4, ATF4P3, ATF5, ATF6, ATF6B,
ATF7, ATF7IP, ATF7IP2, ATG10, ATG12, ATG13, ATG14, ATG16L1, ATG16L2, ATG2A, ATG4A, ATG4B, ATG4D, ATG5, ATG7, ATG9A, ATG9B, ATIC, ATL2, ATL3, ATM, ATMIN, ATN1, ATOH1, ATOH7,
ATOH8, ATOSA, ATOSB, ATP10A, ATP10B, ATP10D, ATP11A, ATP11B, ATP11C, ATP12A, ATP13A1, ATP13A3, ATP13A5, ATP1A1, ATP1A2, ATP1A3, ATP1A4, ATP1B2, ATP1B3, ATP2A2, ATP2A3, ATP2B1, ATP2B1-AS1, ATP2B2, ATP2B3,
ATP2B4, ATP2C1, ATP2C2, ATP4B, ATP5F1A, ATP5F1B, ATP5F1C, ATP5F1D, ATP5F1E, ATP5IF1, ATP5MC1, ATP5MC3, ATP5ME, ATP5MF, ATP5MG, ATP5MGL, ATP5MJ, ATP5PB, ATP5PD, ATP5PF, ATP5PO, ATP6AP1, ATP6AP1L, ATP6AP2, ATP6V0A1,
ATP6V0C, ATP6V0D1, ATP6V0D2, ATP6V1A, ATP6V1B1, ATP6V1B2, ATP6V1G2, ATP8A1, ATP8A2, ATP8B1, ATP8B2, ATP8B3, ATP8B4, ATP9A, ATP9B, ATPAF1, ATPAF2, ATR, ATRAID, ATRIP, ATRN, ATRNL1, ATRX, ATXN1, ATXN10,
ATXN1L, ATXN2, ATXN2L, ATXN3, ATXN7, ATXN7L1, ATXN7L2, ATXN7L3, AUH, AUNIP, AUP1, AURKA, AURKC, AUTS2, AVEN, AVIL, AVL9, AVP, AVPI1, AXIN2, AXL, AZIN1, AZIN2, B2M, B3GALNT1,
B3GALNT2, B3GALT1, B3GALT2, B3GALT4, B3GALT6, B3GAT1, B3GAT2, B3GAT3, B3GLCT, B3GNT1, B3GNT2, B3GNT3, B3GNT4, B3GNT5, B3GNT6, B3GNT7, B3GNT8, B4GALNT1, B4GALNT2, B4GALNT3, B4GALNT4, B4GALT1, B4GALT2, B4GALT3, B4GALT4,
B4GALT6, B4GALT7, BAALC, BAAT, BABAM1, BABAM2, BACE1, BACE2, BACH1, BACH2, BAD, BAG1, BAG3, BAG6, BAGE, BAHCC1, BAHD1, BAIAP2, BAIAP2L1, BAIAP2L2, BAIAP3, BAK1, BANF1, BANF2, BANK1,
BANP, BARD1, BARHL1, BARHL2, BARX1, BARX2, BASP1P1, BATF, BATF2, BATF3, BAX, BAZ1A, BAZ1B, BAZ2A, BAZ2B, BBC3, BBS1, BBS2, BBS5, BBS7, BBS9, BBX, BCAN, BCAP29, BCAP31,
BCAR1, BCAR3, BCAS3, BCAS4, BCAT2, BCCIP, BCHE, BCKDHA, BCKDHB, BCKDK, BCL11A, BCL11B, BCL2, BCL2L10, BCL2L12, BCL2L2, BCL3, BCL6, BCL6B, BCL7A, BCL7B, BCL7C, BCL9L, BCLAF1, BCLAF3,
BCO2, BCOR, BCORL1, BCORP1, BCR, BCRP1, BCRP2, BCS1L, BDH1, BDH2, BDNF, BDP1, BEAN1, BECN2, BEGAIN, BEND2, BEND3, BEND4, BEND5, BEND6, BEND7, BEST1, BEST2, BEST3, BEST4,
BET1, BET1L, BEX1, BEX2, BEX3, BEX4, BFSP1, BFSP2, BGN, BHLHE22, BHLHE23, BHLHE40, BHLHE41, BICC1, BICD2, BICDL1, BICDL2, BICRA, BICRAL, BID, BIK, BIRC6, BIRC7, BIVM, BLID,
BLM, BLNK, BLOC1S1, BLOC1S2, BLOC1S3, BLOC1S4, BLOC1S5, BLOC1S6, BLTP1, BLTP2, BLVRB, BMAL1, BMAL2, BMF, BMI1, BMP2K, BMP2KL, BMPR2, BMS1, BMS1P1, BMS1P9, BNC1, BNC2, BNIP1, BNIP3,
BNIP3L, BNIPL, BOD1, BOD1L1, BOLA1, BOLA2, BOLA3, BOLL, BOP1, BORA, BORCS5, BORCS6, BORCS7, BPHL, BPIFB1, BPNT1, BPTF, BPY2B, BRAF, BRAT1, BRCA1, BRCC3, BRD1, BRD10, BRD2,
BRD3, BRD4, BRD7, BRD8, BRD9, BRDT, BRF1, BRF2, BRI3BP, BRINP1, BRIP1, BRIX1, BRME1, BRMS1, BRMS1L, BROX, BRPF1, BRPF3, BRSK1, BRSK2, BRWD1, BRWD3, BSCL2, BSDC1, BSG,
BSN, BSND, BSPRY, BST1, BSX, BTAF1, BTBD1, BTBD10, BTBD16, BTBD17, BTBD18, BTBD7, BTBD7P1, BTBD8, BTBD9, BTD, BTF3, BTF3L4P2, BTK, BTLA, BTN1A1, BTN2A1, BTN2A3P, BTN3A1, BTN3A2,
BTN3A3, BTNL2, BTNL3, BTNL8, BTNL9, BUD13, BZW1, C10orf143, C10orf53, C10orf62, C10orf67, C10orf71, C10orf88, C10orf90, C11orf21, C11orf24, C11orf42, C11ORF48, C11orf52, C11orf58, C11orf65, C11orf68, C11orf86, C11orf87, C11orf91,
C11orf96, C11orf97, C12orf42, C12orf43, C12orf56, C12orf76, C13orf42, C14orf119, C14orf132, C14orf180, C14orf39, C14orf93, C15orf32, C15orf61, C16orf46, C16orf54, C16orf78, C16orf82, C16orf86, C16orf89, C16orf90, C16orf96, C17orf100, C17orf107, C17orf67,
C17orf75, C17orf78, C18ORF21, C18orf32, C18orf54, C18orf63, C19orf12, C19orf18, C19orf25, C19orf33, C19orf38, C19orf44, C19orf47, C19orf48P, C19orf53, C19orf67, C19orf81, C1DP3, C1GALT1, C1GALT1C1, C1orf105, C1orf115, C1orf116, C1orf122, C1ORF134,
C1orf141, C1orf146, C1orf159, C1orf162, C1orf167, C1orf174, C1orf185, C1orf198, C1orf210, C1orf216, C1orf226, C1orf35, C1orf50, C1orf52, C1orf53, C1orf54, C1orf56, C1orf87, C1orf94, C1QBP, C1QTNF12, C1QTNF3, C1QTNF8, C1R, C1RL-AS1,
C2, C20orf141, C20orf144, C20orf173, C20orf202, C20orf96, C21orf58, C22orf15, C22orf23, C22orf39, C22orf42, C2CD2, C2CD2L, C2CD3, C2CD4A, C2CD4B, C2CD4C, C2orf15, C2orf42, C2orf66, C2orf68, C2orf69, C2orf72, C2orf78, C2orf80,
C2orf81, C3, C3orf18, C3orf22, C3orf38, C3orf49, C3orf62, C3orf70, C3orf80, C4orf46, C4orf50, C4orf54, C5orf22, C5orf24, C5orf46, C5orf47, C5orf63, C6orf120, C6orf132, C6orf136, C6orf141, C6orf15, C6orf47, C6orf58, C6orf62,
C6orf89, C7orf33, C7orf57, C8G, C8orf33, C8orf34, C8orf44, C8orf48, C8orf58, C8ORF60, C8orf82, C9ORF118, C9orf152, C9orf153, C9orf163, C9orf40, C9orf43, C9orf50, C9orf72, C9orf78, C9orf85, CA12, CA4, CA5B, CA5BP1,
CA6, CA7, CAAP1, CABCOCO1, CABLES1, CABLES2, CABP1, CABP2, CABP4, CABYR, CACNA1A, CACNA1B, CACNA1D, CACNA1E, CACNA1F, CACNA1G, CACNA1H, CACNA1I, CACNA2D1, CACNA2D2, CACNA2D3, CACNA2D4, CACNB1, CACNB2, CACNB3,
CACNB4, CACTIN, CACUL1, CACYBP, CADM1, CADM2, CADPS2, CALB2, CALCOCO1, CALCRL, CALD1, CALHM2, CALHM3, CALHM4, CALHM6, CALN1, CALR, CALR3, CALU, CALY, CAMK2B, CAMK2N2, CAMKK1, CAMKK2, CAMKMT,
CAMLG, CAMSAP1, CAMSAP2, CAMSAP3, CAMTA1, CAMTA2, CAND1, CAND2, CANT1, CANX, CAP1, CAP2, CAPN10, CAPN11, CAPN13, CAPN15, CAPN2, CAPN3, CAPN8, CAPNS1, CAPRIN1, CAPRIN2, CAPS, CAPSL, CAPZA1,
CAPZA2, CAPZA3, CAPZB, CARD10, CARD11, CARD14, CARD19, CARD8, CARD9, CARF, CARHSP1, CARMIL1, CARMIL3, CARNMT1, CARNS1, CARS2, CASC15, CASC16, CASC2, CASC3, CASD1, CASKIN1, CASKIN2, CASP12, CASP7,
CASP8, CASP8AP2, CASP9, CASQ1, CASQ2, CASR, CASS4, CAST, CASTOR1, CASTOR3P, CASZ1, CAT, CATSPER1, CATSPER2, CATSPER2P1, CATSPER3, CATSPERB, CATSPERD, CATSPERE, CATSPERG, CATSPERT, CAV1, CAV2, CAVIN2, CAVIN3,
CAVIN4, CBARP, CBFA2T2, CBFA2T3, CBFB, CBLB, CBLC, CBLL1, CBR1, CBR3, CBR4, CBX2, CBX3, CBX3P2, CBX4, CBX5, CBX7, CBX8, CBY1, CBY2, CBY3, CC2D1A, CC2D1B, CC2D2A, CCAR1,
CCAR2, CCBE1, CCDC102A, CCDC102B, CCDC106, CCDC107, CCDC112, CCDC116, CCDC117, CCDC12, CCDC120, CCDC124, CCDC125, CCDC126, CCDC127, CCDC13, CCDC134, CCDC136, CCDC137, CCDC138, CCDC14, CCDC140, CCDC142, CCDC144A, CCDC144BP,
CCDC146, CCDC149, CCDC15, CCDC150, CCDC154, CCDC158, CCDC159, CCDC160, CCDC162P, CCDC167, CCDC169, CCDC17, CCDC170, CCDC171, CCDC174, CCDC177, CCDC18, CCDC180, CCDC183, CCDC186, CCDC190, CCDC191, CCDC197, CCDC198, CCDC24,
CCDC25, CCDC27, CCDC28A, CCDC28B, CCDC3, CCDC32, CCDC33, CCDC34, CCDC38, CCDC39, CCDC40, CCDC47, CCDC51, CCDC54, CCDC57, CCDC59, CCDC6, CCDC60, CCDC62, CCDC66, CCDC69, CCDC7, CCDC70, CCDC71, CCDC74A,
CCDC74B, CCDC77, CCDC78, CCDC8, CCDC80, CCDC81, CCDC82, CCDC85A, CCDC85B, CCDC85C, CCDC86, CCDC87, CCDC88A, CCDC88B, CCDC88C, CCDC89, CCDC9, CCDC90B, CCDC92, CCDC93, CCDC97, CCDC9B, CCER1, CCER2, CCHCR1,
CCL21, CCM2, CCM2L, CCNA1, CCNA2, CCNB1, CCNB1IP1, CCNB2, CCNB3, CCNC, CCND1, CCND2, CCND3, CCNDBP1, CCNE1, CCNE2, CCNF, CCNH, CCNI2, CCNJL, CCNK, CCNL1, CCNL2, CCNO, CCNP,
CCNQ, CCNQP1, CCNT1, CCNT2, CCNY, CCNYL1, CCNYL2, CCNYL3, CCP110, CCPG1, CCSAP, CCSER2, CCT3, CCT4, CCT6A, CCT6A2P, CCT6B, CCT8, CCT8L1P, CCZ1, CCZ1B, CD14, CD160, CD177P1, CD180,
CD19, CD1D, CD2, CD200, CD200R1, CD200R1L, CD207, CD209, CD22, CD244, CD248, CD24P4, CD274, CD276, CD28, CD2BP2, CD300A, CD300E, CD300LB, CD300LF, CD34, CD4, CD47, CD48, CD52,
CD55, CD58, CD6, CD68, CD72, CD74, CD81, CD83, CD84, CD86, CD8B, CD9, CD96, CD99, CD99L2, CD99P1, CDADC1, CDAN1, CDC123, CDC14A, CDC14B, CDC14C, CDC16, CDC20, CDC20B,
CDC23, CDC25A, CDC25B, CDC25C, CDC26, CDC34, CDC37P2, CDC42BPA, CDC42BPG, CDC42EP2, CDC42SE1, CDC45, CDC5L, CDC6, CDC73, CDCA2, CDCA3, CDCA4, CDCA5, CDCA7, CDH1, CDH10, CDH11, CDH12, CDH13,
CDH17, CDH19, CDH22, CDH23, CDH24, CDH26, CDH3, CDH5, CDH6, CDH7, CDH9, CDHR1, CDHR2, CDHR3, CDHR5, CDIP1, CDIPT, CDIPTOSP, CDK1, CDK10, CDK11A, CDK11B, CDK12, CDK13, CDK14,
CDK15, CDK17, CDK18, CDK19, CDK20, CDK2AP1, CDK2AP2, CDK2AP2P3, CDK4, CDK5R1, CDK5R2, CDK5RAP1, CDK5RAP2, CDK9, CDKAL1, CDKL1, CDKL5, CDKN1A, CDKN1B, CDKN1C, CDKN2A, CDKN2AIP, CDKN2B, CDKN3, CDO1,
CDON, CDR1, CDR2, CDRT15, CDRT15L2, CDRT15P2, CDRT4, CDS1, CDS2, CDSN, CDT1, CDV3, CDX1, CDX2, CDY1, CDY2B, CDYL, CDYL2, CEACAM1, CEACAM16, CEACAM20, CEACAM21, CEACAM3, CEACAM5, CEACAM7,
CEBPA, CEBPB, CEBPD, CEBPE, CEBPG, CEBPZ, CECR2, CEL, CELA3B, CELF1, CELF2, CELF3, CELF4, CELF5, CELF6, CEMIP, CEMP1, CENATAC, CEND1, CENPA, CENPB, CENPBD1P, CENPBD2P, CENPC, CENPI,
CENPL, CENPM, CENPN, CENPO, CENPP, CENPQ, CENPT, CENPU, CENPV, CENPVL2, CENPVL3, CENPW, CEP104, CEP112, CEP126, CEP128, CEP131, CEP135, CEP15, CEP164, CEP170, CEP170B, CEP170P1, CEP19, CEP192,
CEP250, CEP295, CEP350, CEP41, CEP43, CEP44, CEP55, CEP57, CEP57L1, CEP57L1P1, CEP68, CEP72, CEP78, CEP83, CEP85L, CEP89, CEP97, CEPT1, CERCAM, CERK, CERS1, CERS2, CERS3, CERS5, CERS6,
CES1, CES1P1, CES2, CES3, CES4A, CES5A, CETN1, CETN2, CETP, CFAP100, CFAP107, CFAP119, CFAP126, CFAP141, CFAP144, CFAP144P1, CFAP161, CFAP184, CFAP20, CFAP20DC, CFAP276, CFAP299, CFAP300, CFAP410, CFAP418,
CFAP44, CFAP45, CFAP46, CFAP47, CFAP52, CFAP57, CFAP58, CFAP61, CFAP65, CFAP68, CFAP73, CFAP74, CFAP77, CFAP90, CFAP91, CFAP92, CFAP95, CFAP97, CFAP97D1, CFAP99, CFC1B, CFDP1, CFHR1, CFTR, CGAS,
CGB1, CGGBP1, CGN, CGNL1, CGREF1, CH25H, CHAC1, CHAC2, CHADL, CHAF1A, CHAF1B, CHAMP1, CHAT, CHCHD1, CHCHD10, CHCHD2, CHCHD2P10, CHCHD2P6, CHCHD2P9, CHCHD3, CHCHD4, CHCHD6, CHCHD7, CHCT1, CHD1,
CHD1L, CHD2, CHD3, CHD4, CHD5, CHD6, CHD7, CHD8, CHD9, CHDH, CHEK2, CHERP, CHFR, CHI3L1, CHI3L2, CHIA, CHIAP2, CHIC1, CHID1, CHIT1, CHL1, CHMP1A, CHMP1B, CHMP2A, CHMP2B,
CHMP3, CHMP4A, CHMP4B, CHMP4C, CHMP5, CHMP6, CHN1, CHORDC1, CHP2, CHPF, CHPF2, CHPT1, CHRAC1, CHRD, CHRNA2, CHST10, CHST11, CHST12, CHST13, CHST14, CHST15, CHST2, CHST3, CHST4, CHST5,
CHST6, CHST7, CHST8, CHST9, CHSY1, CHSY3, CHTF18, CHTF8, CHTOP, CIAO1, CIAO2A, CIAO3, CIART, CIB1, CIB4, CIBAR1, CIBAR1-DT, CIC, CICP17, CICP18, CICP26, CIDEA, CIDEB, CIDEC, CIITA,
CILK1, CILP2, CIMAP1A, CIMAP1B, CIMAP1C, CIMAP1D, CIMAP2, CIMAP3, CIMIP2A, CIMIP2C, CIMIP5, CIMIP7, CIP2A, CIPC, CIRBP, CIRBP-AS1, CIROZ, CIRSR, CISD1, CISD2, CITED1, CITED2, CITED4, CIZ1, CKAP2,
CKAP2L, CKAP4, CKAP5, CKLF, CKMT1A, CKMT2, CKS1B, CKS2, CLASP1, CLASP2, CLASRP, CLCA1, CLCA2, CLCA3P, CLCA4, CLCC1, CLCF1, CLCN1, CLCN6, CLCNKB, CLDN12, CLDN17, CLDN23, CLDN24, CLEC11A,
CLEC12B, CLEC14A, CLEC16A, CLEC4G, CLEC4M, CLEC7A, CLGN, CLIC6, CLIP1, CLIP2, CLIP4, CLK1, CLK2, CLK3, CLK3P1, CLK4, CLMB, CLN3, CLN5, CLNK, CLNS1A, CLOCK, CLP1, CLPB, CLPP,
CLPSL2, CLPTM1, CLPTM1L, CLPX, CLRN1, CLRN2, CLRN3, CLSPN, CLSTN1, CLSTN2, CLSTN3, CLTA, CLU, CLUH, CLVS1, CLYBL, CMA1, CMAHP, CMAS, CMBL, CMPK1, CMPK2, CMTM1, CMTM2, CMTM4,
CMTM5, CMTR1, CMTR2, CMYA5, CNBD1, CNBP, CNGA4, CNGB1, CNIH1, CNKSR2, CNKSR3, CNN2, CNN3, CNNM3, CNNM4, CNOT1, CNOT10, CNOT11, CNOT2, CNOT3, CNOT4, CNOT7, CNOT8, CNOT9, CNP,
CNPY2, CNPY3, CNPY4, CNRIP1, CNST, CNTD1, CNTF, CNTLN, CNTN1, CNTN2, CNTN3, CNTN4, CNTN5, CNTN6, CNTNAP1, CNTNAP2, CNTNAP3, CNTNAP3B, CNTNAP4, CNTNAP5, CNTRL, CNTROB, COA1, COA3, COA4,
COA6, COA8, COBL, COBLL1, COG1, COG3, COG4, COG5, COG6, COG7, COG8, COIL, COL11A1, COL11A2, COL12A1, COL13A1, COL14A1, COL15A1, COL16A1, COL17A1, COL18A1, COL19A1, COL20A1, COL21A1, COL23A1,
COL25A1, COL27A1, COL28A1, COL2A1, COL3A1, COL4A1, COL4A2, COL4A3, COL4A4, COL4A5, COL4A6, COL5A1, COL5A1-AS1, COL5A2, COL6A2, COL6A4P1, COL6A6, COL8A1, COL9A1, COL9A2, COL9A3, COLCA1, COLEC11, COLEC12, COLGALT1,
COLGALT2, COLQ, COMMD1, COMMD10, COMMD2, COMMD3, COMMD3-BMI1, COMMD4, COMMD5, COMMD6, COMMD7, COMMD8, COMMD9, COMT, COMTD1, COP1, COP1P1, COPB1, COPE, COPG1, COPG2, COPRS, COPS6, COPS8, COPS9,
COPZ2, COQ10A, COQ10B, COQ2, COQ3, COQ4, COQ5, COQ6, COQ7, COQ8A, COQ8B, COQ9, CORO1A, CORO1B, CORO2A, CORO2B, CORO6, CORO7, COX10, COX11, COX14, COX15, COX16, COX17, COX18,
COX19, COX20, COX4I1, COX4I1P1, COX5A, COX5B, COX6A1, COX6A2, COX6B1, COX6B1P3, COX6B2, COX6C, COX7A1, COX7A2, COX7A2L, COX7A2P2, COX7B, COX7B2, COX7C, COX8A, COX8C, COXFA4, COXFA4L2, COXFA4L3, CP,
CPA6, CPAMD8, CPAP, CPD, CPE, CPEB2, CPEB2-DT, CPEB3, CPEB4, CPED1, CPLANE1, CPLANE2, CPLX2, CPM, CPN1, CPN2, CPNE2, CPNE5, CPNE7, CPNE8, CPO, CPOX, CPS1, CPSF1, CPSF4L,
CPSF6, CPSF7, CPT1A, CPT1B, CPT1C, CPT2, CPTP, CPVL, CPXCR1, CPXM1, CPZ, CR1, CR1L, CRACD, CRACR2A, CRACR2B, CRAMP1, CRAT, CRB2, CRB3, CRBN, CREB1, CREB3, CREB3L1, CREB3L2,
CREB3L3, CREB3L4, CREB5, CREBBP, CREBL2, CREBRF, CREBZF, CREG1, CREG2, CRELD1, CRELD2, CREM, CRIP1, CRIP2, CRIP3, CRIPT, CRISPLD2, CRK, CRLF2, CRLS1, CRMA, CRNDE, CRNKL1, CROCCP2, CROCCP3,
CROT, CRP, CRTAC1, CRTAP, CRTC1, CRTC2, CRTC3, CRX, CRY1, CRY2, CRYAA, CRYAB, CRYBA1, CRYBB1, CRYBB2, CRYBB3, CRYBG1, CRYBG2, CRYBG3, CRYGB, CRYGC, CRYGD, CRYGN, CRYGS, CRYL1,
CRYZ, CS, CSAD, CSAG1, CSAG2, CSDE1, CSF1, CSF2RB, CSGALNACT1, CSGALNACT2, CSHL1, CSMD1, CSN1S1, CSN1S2AP, CSNK1D, CSNK1E, CSNK1G1, CSNK1G2, CSNK1G2-AS1, CSNK1G3, CSNK2A1, CSNK2A2, CSNK2A3, CSPG5, CSPP1,
CSRNP1, CSRNP2, CSRNP3, CSRP1, CSRP3, CST11, CST7, CST9, CSTF1, CSTF2, CSTF2T, CSTL1, CSTPP1, CT45A1, CT45A3, CT45A5, CT47B1, CT55, CT62, CT83, CTAG1B, CTAG2, CTAGE15, CTAGE3P, CTAGE6,
CTBP1, CTBP2, CTBS, CTCFL, CTDNEP1, CTDP1, CTDSP1, CTDSP2, CTDSPL, CTDSPL2, CTF1, CTHRC1, CTIF, CTNNAL1, CTNNB1, CTNNBIP1, CTNNBL1, CTNND1, CTNND2, CTSA, CTSB, CTSC, CTSD, CTSE, CTSF,
CTSH, CTSK, CTSL, CTSO, CTSS, CTSV, CTSW, CTSZ, CTTNBP2, CTTNBP2NL, CTU2, CUEDC1, CUEDC2, CUL4A, CUL9, CUTA, CUX1, CUX2, CWC15, CWC22, CWC25, CWC27, CWF19L1, CWF19L2, CWH43,
CX3CR1, CXCL16, CXorf38, CXorf58, CXorf65, CXorf66, CXXC1, CXXC4, CXXC5, CYB5A, CYB5B, CYB5D1, CYB5R1, CYB5R2, CYB5R3, CYB5R4, CYBC1, CYBRD1, CYC1, CYCS, CYFIP1, CYLC1, CYLC2, CYLD, CYP11A1,
CYP11B1, CYP11B2, CYP17A1, CYP19A1, CYP1A1, CYP1A2, CYP20A1, CYP21A2, CYP24A1, CYP26A1, CYP26B1, CYP27A1, CYP27B1, CYP27C1, CYP2A13, CYP2A6, CYP2A7, CYP2AB1P, CYP2B6, CYP2B7P, CYP2C18, CYP2C19, CYP2C8, CYP2C9, CYP2D6,
CYP2E1, CYP2F1, CYP2J2, CYP2R1, CYP2S1, CYP2U1, CYP2W1, CYP3A4, CYP3A43, CYP3A5, CYP3A7, CYP46A1, CYP4A11, CYP4A22, CYP4B1, CYP4F11, CYP4F12, CYP4F2, CYP4F22, CYP4F3, CYP4F8, CYP4V2, CYP4X1, CYP51A1, CYP7A1,
CYP7B1, CYP8B1, CYREN, CYRIB, CYSRT1, CYSTM1, CYTIP, CYTOR, CYYR1, D2HGDH, DAAM1, DAAM2, DAB1, DAB2, DAB2IP, DACH1, DACH2, DACT1, DACT2, DACT3, DAG1, DALRD3, DAO, DAOA, DAP,
DAP3, DAPK2, DAPL1, DAPP1, DARS2, DAW1, DAZ1, DAZ2, DAZ3, DAZ4, DAZAP1, DAZAP2, DAZL, DBF4, DBF4B, DBI, DBN1, DBNDD1, DBNL, DBP, DBR1, DBT, DBX1, DCAF10, DCAF11,
DCAF12, DCAF12L1, DCAF12L2, DCAF13, DCAF15, DCAF16, DCAF17, DCAF4, DCAF4L1, DCAF4L2, DCAF5, DCAF6, DCAF8, DCANP1, DCBLD1, DCBLD2, DCC, DCD, DCDC1, DCDC2, DCDC2B, DCHS2, DCK, DCLK1, DCLK2,
DCLK3, DCLRE1A, DCLRE1B, DCLRE1C, DCN, DCP1A, DCP1B, DCP2, DCPH1, DCPS, DCST1, DCST2, DCTN1, DCTN3, DCTN4, DCTPP1, DCUN1D1, DCUN1D2, DCUN1D3, DCUN1D4, DCX, DCXR, DDA1, DDAH1, DDAH2,
DDB2, DDC, DDHD1, DDI2, DDIAS, DDIT4, DDN, DDO, DDOST, DDR1, DDRGK1, DDX10, DDX11, DDX11L2, DDX12P, DDX17, DDX18, DDX20, DDX21, DDX23, DDX24, DDX27, DDX28, DDX31, DDX39B
